Organism: Sus scrofa
Source: Gene Ontology annotations
Aspect: molecular function
Evidence codes: IBA biological aspect of ancestor

Genes annotated directly (1):
- SLC25A20 (solute carrier family 25 member 20): enables, IBA

GO term: O-acyl-L-carnitine transmembrane transporter activity
Enables the transfer of O-acyl-L-carnitine from one side of a membrane to the other. O-acyl-L-carnitine is the condensation product of a carboxylic acid and carnitine and is the transport form for a fatty acid crossing the mitochondrial membrane.
Identifier: GO:0015227
Parent terms: is a quaternary ammonium group transmembrane transporter activity
